# chr12 112109238 112130946

Organism: Mus musculus
Source: miEAA, miRBase Cluster precursor

microRNAs (4):
mmu-mir-3073a mmu-mir-3073b mmu-mir-203b mmu-mir-203
